Organism: Homo sapiens
Source: ChEA3 tissue library, fibroblast
Content: genes co-expressed with the factor in samples of this tissue

Co-expressed genes (300):
GDI2P2, RP11-451H23.1, RP11-85L21.5, RP11-175I17.6, ZNF839, DENND2C, RP11-574K11.27, RP11-713H12.2, AC010287.1, RP11-392A14.9, SLC2A11, KRT18P26, RP11-365O16.1, KDM5D, RP11-674E16.1, RP11-321A17.3, BOLA3P1, BBOX1, RP11-374M1.9, RP11-75A9.1, RP11-576C12.1, LYPD6B, DIS3L, RP11-95I19.1, AKAP9,
MRPL57P3, RP11-139E19.2, UBE2Q2P8, RP11-313I2.6, MPC1L, MAGI2, MTCO1P17, ZNF826P, NPB, MTCO3P8, MTCO2P17, SNRPGP4, RP11-463O9.1, RP11-486G15.1, TIAM2, CTD-2583A14.11, BDP1, LYPD6, HNRNPA1P76, RPS16P8, SYT15, RP5-994D16.12, SYTL2, ANKRD36, TRIM65,
RAPGEF2, CTD-2542C24.14, AAK1, FKBP4P1, SNRPGP15, RP11-686D22.3, ZNF407, BTBD8, SLX4, SMG1P1, SENP6, BTBD18, ANAPC1, XPO5, TCFL5, ZFC3H1, IGHVII-30-43, RP11-281O15.7, ZNF887P, HBS1L, KDM5A, RP11-20L24.1, ELOBP4, MGA, LRRC37A4P,
XXBAC-BPGBPG24O18.1, RASL10B, AC138623.1, ZBTB8A, MAGI1, RP11-87N3.6, CEP250, NCOR1, URGCP, AL645728.1, AC004824.1, AC004824.2, PDCL, CCDC14, CCDC57, CCNT1, CDK5RAP3, ZNF157, CEP97, RFC1, RBMX2, TUT4, CATSPERQ, MIB1, NF1,
LRIG2, PPFIA1, GATD1, BPTF, PCDHGB9P, ZNF354C, NPM1P26, ZNF644, RP11-144C15.1, CPLANE1, PPP4R2, ENOSF1, USP49, CHD2, TTLL7, RP1-168P16.3, POLR1A, SCAI, RPS20P33, RIF1, PANK3, ZNF814, ENPP7P4, AC005086.2, ANKRD20A3P,
UBA52P6, KNTC1, AC090154.1, PKP4, PFN1P6, ICE1, ZNF850, AC012513.4, DCAF16, SASS6, ATOSA, TXLNGY, DIRAS2, GOLGA4, TASOR2, MAP3K14, ESCO1, ATP6V0A2, ZZEF1, SLC5A3, RPL7AP11, NSRP1, AC008565.1, ZNF281, RRP12,
GPR82, CPSF4, SMCHD1, DPH6, CDK13, SMG1, PRELID3BP8, RP13-15M17.1, GIGYF2, YTHDC2, ATP5MGL, SETX, AGAP10P, GPR18, ATCAY, SYNE4, ARHGAP8, MLLT10P1, ZNF8, GNAZ, NECTIN4-AS1, DNAJC7, MARK3, SEMA6B, JMY,
ANKRD36C, KIAA1143, TRPC1, N4BP2, LRCH3, BRPF3, YY1, NUFIP2, NUP58, MTX3, RP11-651P23.2, RENBP, SLC23A3, AP000769.1, PGM5P2, SFSWAP, RP11-619A10.1, ANKRD20A8P, KCNJ13, ZBTB46, LRMDA, SPATA3, AC008173.1, RP11-454F8.2, CNNM1,
TNRC6A, ZNF714, SLC2A6, CCDC88A, AC004953.1, ZNF335, IFRD1, NOL9, KMT2C, ZNF445, TSSC2, AC008759.1, MYCBP2, SRSF11, RP11-640M9.4, ZC3H11A, TBC1D24, ING5, PRR14L, EP400P1, DDX17, MTND2P9, RBM25, TTYH1, CFHR1,
CCDC150, TRIP12, DUOX1, ZNF329, WAPL, RSAD1, ENAH, DIDO1, RBM39, UTP6, NPIPP1, AC005086.1, BLZF2P, DLG1, AGO3, PLEKHG6, LRPPRC, PNN, ROCK2, EZH1, NDUFB4P8, PCCA, RAB3GAP1, CHD6, LINC02210,
RP13-580B18.1, BOD1L1, TARBP1, IL17C, CTB-159G17.3, ATM, WDR90, TNRC6C, USP37, NSD1, ITSN1, DHTKD1, FAM204BP, ZNF844, AL691477.1, GOLGB1, RTTN, RP1-196A12.1, ARFGEF2, CHD1, NIFKP9, BAZ2B, SEC14L4, THOC5, ZNF264,
ANKHD1, RPL5P35, CAPS, HAP1, BRI3BPP1, OGA, STAG3L5P, RASGRP3, ACVR1B, ATR, RP11-307A17.2, TRIM36, ADAMTS6, ANKRD28, MPP7, CTC-412M14.5, WTIP, CTD-2224J9.8, RP11-474D14.2, ZNF322P1, TFDP2, GJC1, ABC8-43014700C16.1, USP9YP3, ERICH4

Transcription factor: ZSCAN29 (zinc finger and SCAN domain containing 29)
